# NHDF

Organism: Homo sapiens
Source: Enrichr library ARCHS4 Cell-lines
Set type: genes most highly and specifically expressed in a cell line or tissue across uniformly processed public RNA-seq samples
Resource: http://amp.pharm.mssm.edu/archs4

Genes (2394):
IRX2, CYP2A6, HTR2B, MRAP, LYNX1, ZNF671, ZNF428, MPG, TRBV12-4, LPXN, TRBV7-9, HTRA3, FAAP20, GPR176, ZBTB4, LTBP1, TOLLIP, HRCT1, MXRA7, CHADL, MRGPRF, PARVA, CEMIP, HEG1, MC5R,
ADCY8, FHL1, LTBP2, CYP2U1, IFNL4, ZNF536, MFAP5, PLD3, TMEM220, PABPC5, RPS15AP6, TAGLN, MYOZ2, NPTX2, EPHB1, NANOS3, MMP12, NR0B1, IFT20, RDH5, TYMP, IRX6, SDC3, GGACT, CAPN3,
FBN2, MESTP3, DIPK1A, ARL2, ENPP2, XG, TMEM258, ADAM12, BCL2L12P1, TMEM240, MTCO2P15, RNF152, FLT3LG, TPM2, MTCL1, ADH1C, CNGA3, GPAA1P2, DALRD3, NAV1, FAM167A, SYNPO2, FOLR3, ANKRD53, BTBD6,
VSIR, PTGER3, CRIP2, RPL12P10, DDX10P1, COPZ2, KCTD10, PLAC9, AGGF1P3, FAM133CP, SERPINE1, SOST, GDF6, AGAP2, CLIP3, DAPK3, MIEN1, PGRMC2, PRB2, ZNF668, PRDM8, SFRP4, ITIH5, NRG1, RPEP1,
ACKR3, TEN1, MTMR9LP, NACAD, HCG4B, P3H4, MTND6P5, DGKA, SLFN11, JCAD, OR2A9P, TGFBR3, CD44, RASD1, PM20D1, HAPLN3, ERICH6, FAM162B, SRPX2, TSPO, SPAG7, B3GALNT1P1, EN1, RGL1, PGA3,
MYL5, PDIA5, CAV2, STX4, ARHGAP22, GBP2, DCLK1, CCDC102A, ENKD1, RPS14P4, ELFN1, FTL, IFIT2, SIGLEC18P, PSENEN, GP5, TBC1D17, ADRB2, AAMDC, FABP3, NHERF2, C1orf94, INSYN2B, SCX, LGALS3,
MAP2K3, OR1J4, BASP1, NRP1, DNALI1, NBPF25P, FAM229B, TIMP4, TSR3, TMEM160, ZNF688, PCBP3, RPS16P9, TCF4, MYL6, NIPAL2, KISS1, PAOX, ARL10, ACTG2, GRIA3, RPSAP1, MEGF6, TNFSF12, ZDHHC4P1,
CAMK1, MEDAG, SGIP1, CDX1, STAC, SNPH, ATP2B4, GIMD1, ADAMTS12, IGFBP4, TRAM2, RAB3IL1, ARMCX6, TMEM35A, CD40, GAPDHP31, IFI6, STEAP1, IRX1, SCN1B, INA, DNM1P32, AKR1C1, RASL12, MARVELD1,
LINC00933, TRIM8, TRADD, MGST3, COMMD4, COMMD7, RNF212, THBS1, ARNT2, SOD3, CATSPERT, RASA3, CSPG4, SPON2, OAZ2, NSRP1P1, FJX1, NAALADL2, KPRP, DYDC1, RPL32P29, TRIOBP, SLC8A1, OAS2, RPS2P32,
PRSS23, PRMT2, WFDC10B, SMIM3, CCN1, CACNA2D1, PPARD, RUNX1T1, RAB34, GLIS1, CASP4, DDAH2, APH1B, TSHZ3, FNDC4, VIM, OR5B21, BLZF2P, SNRPN, SLC38A5, PPP2R3A, OR2A42, SCG5, EPHB3, DSE,
ZMAT3, PTRHD1, CCND3P1, SLC1A2, ATP6V1G3, VKORC1, MR1, CCL11, KCNS2, GPC1, CCBE1, VEGFB, EVA1A, MGMT, ZNF438, SNAI2, ITGBL1, RCN1, KY, FTH1P10, INHBA, NUDT22, MYDGF, CASP1, EMILIN1,
RCVRN, CD63, HOXD3, CBLN3, HS3ST3B1, RECK, UNC93B3, WIPF1, COL7A1, PRDM1, RARG, MX1, STMN2, COL23A1, CRMP1, EHD3, CYP51A1P3, SIL1, CMAHP, AXL, ARSD, AKR1C2, LCE2A, PTRH1, AGTRAP,
DTWD1, TRIM34, RPSAP28, NTNG1, IFI27, LRP3, SGCA, ATF5, PSG8, IFI27L2, GALNT15, ABHD14A, PYROXD2, CCN4, GCNT4, MRAS, RSPH9, PID1, HMGN1P15, CAVIN1, LBH, SIM1, APOL6, B9D1, LAMTOR1,
LURAP1, SLC66A3, FUOM, GSG1, NHSL2, ZEB2, TBX5, PRB4, RFX8, OR7E157P, ANKRD29, MOXD1, CYTH3, SYT11, KCTD17, APBB1IP, FAM180A, RPL17P51, IFITM1, CTIF, ADCY4, SLFN12, COL1A2, TMSB4X, MYH2,
PSG1, MUSK, ETHE1, ZFP36L1, GLMP, CD34, TMED3, DACT1, CUBN, LIPC, LGALS9, TLCD2, FGF2, KCNMA1, RTN2, FKBP9, TMCO2, TMEM47, NR1H2, OR7E154P, BDKRB1, PAPPA, VILL, SPA17P1, ABCB4,
STOML1, GPX1, RAB11FIP5, CLCF1, GJA1, IDUA, PLXND1, TOM1, GPX1P2, TBX2, MT2A, MEOX1, IFITM3, ESM1, PTGER2, MARCKS, EDNRA, NAPA, FTMT, COL5A3, B3GALT2, LRRN4CL, KCNK4, PRRX2, CNKSR2,
FAM204CP, TCTA, COMMD9, HSD3B7, TFPI2, ARSA, ABCA6, CDKN1C, RPSAP63, ASPN, SRSF10P1, ISLR, FGF14, LMNA, ACVR1, KRTAP2-1, IL10RB, TMEM255B, NUPR1, ZIC1, FHOD3, CCN5, FAM20C, FIBP, TOX,
TCEA3, F10, SRGAP1, DCLK3, TRIM46, DOK6, TMSB4XP1, RABEP2, ADH1B, IGIP, TG, RPS26P11, MRPL37P1, RCAN2, FOXP2, ACKR4, MDFIC, GALNT14, GIP, SERTAD4, RPL19P20, STAT4, APOL2, CD248, CD99L2,
TAF9BP2, NHS, HOXD9, GALNT16, TXNP6, RAB11B, BTBD19, ATOH8, PTH1R, FMOD, FXYD5, LRRK2, CRAT, PHYH, COL16A1, PLSCR4, OVCA2, RPLP1P11, PLA2G4C, GSTM2, RANP8, NAAA, EEF1AKMT1, CLEC14A, DUSP18,
SOCS3, NTF3, LRRC32, OR10A3, CYTL1, RPS20P25, GUCA1A, TBC1D3, NDUFAF3, ARID5A, KCNJ15, IRF7, NID2, DUSP1, FYN, MYADM, UBXN11, CNTN3, UBTD1, CACNA1C, CNN2, ZNF423, ERCC1, CAV1, GEM,
TNNC2, ADRA2A, NEXN, ST6GALNAC6, CYP1B1, IL17RA, GPAT2, FOXD1, ST6GALNAC5, AKR1C3, ITGB3, PRSS12, REM1, TPT1P4, ADAMTS6, ADAMTSL5, MANBAL, CPXM2, KCTD4, OR1N1, IL24, SPAG8, NLGN1, CLTB, LY6E,
CAPSL, SPEG, ARHGAP24, NREP, CEBPD, TRAF3IP2, MORN2, ADAMTSL4, SLC7A8, DUSP10, FKBP10, SPHK1, PTPRQ, PLEKHO2, GABARAP, YIPF5, ECM2, ZNHIT1, CNN2P4, P4HA2, RRAS, PDCD1LG2, ITGA8, CAV3, MYL3,
ANO4, B3GNT9, SELENOM, IRX5, SEL1L2, WNT11, HGSNAT, PGA4, NAGK, CHMP6, ST3GAL3, PTGDS, DYNLL1P1, CARD16, LOXL4, STK32B, GNG8, FTH1P12, HSPA2, DNLZ, SLAMF6, OR7E12P, ENO4, B2M, NEURL2,
DAD1, FAM161B, NXPH3, EMP3, FAM228A, PLAT, PTGS1, TAS2R1, ROM1, RBMS1, PSMB8, FAIM2, PLAU, GREM2, KCNK15, QTMAN, PSG2, SEZ6L, STK32A, DACT3, PSORS1C1, ACTC1, CERKL, PTGIS, DUX4L26,
S100A3, ADGRA2, UBA7, CLMP, GLDN, UPP1, CCN2, COPS7A, SLC38A4, RPSAP38, TCEAL4, FAM89B, IFIT3, VPS37D, FLRT2, TM4SF20, RHEBP3, SLC5A2, H6PD, CPQ, ETV2, CLIC3, JUNB, RPS27L, SLC7A7,
TBC1D21, OR7E148P, CEP295NL, MRPL43, PMM1, MAGEH1, RBPJ, PCDHGA6, ARSJ, ZNF469, ANXA11, SNED1, OR2S2, CEACAMP9, CNRIP1, CA12, SLC39A13, CXCL14, CHST2, SHISA4, ENG, MMP24OS, JDP2, FGR, TIMP3,
ADRA1B, TMEM119, TRPC6, COL6A3, DDX3P1, KCNQ3, MC4R, CLXN, SEMA3D, TNFRSF1B, RAP2CP1, KRCC1, PF4V1, GPX7, PPP1R14A, RIN2, LRMDA, YPEL3, NKX6-1, TMEM106A, MYOF, FES, RPL36AP15, BOC, DKK1,
CLEC2B, GPSM1, DMPK, NKX2-6, AQP1, SERPINF1, RBM17P4, MCRIP1, SCN8A, BMP1, FRMPD4, STK25P1, ADAMTS14, DKK3, CPZ, CAPNS1, FOXL2, PCDHGA11, PGAP4, GNG11, STEAP1B, MICAL1, ZFP36, C1R, PCDHGB7,
CNN1, TPGS1, TMEM71, RPL9P16, FCF1P10, ZNF846, CDO1, RAB7B, SERPINB11, PSG7, CTSL, DGKI, RTL3, BNC1, ANKDD1A, AOX1, PRDX3P4, SERTAD1, LACC1, TAFA5, TMEM256-PLSCR3, JOSD2, OPTC, PLPPR4, SECTM1,
MAP1LC3A, TAS1R1, KIF6, LDOC1, KRTAP1-1, CDC42EP2, ATP8B1, XRRA1, RNF181, NEFM, LCE1F, PCDHGC3, CLDN11, MRGPRE, TM6SF2, EID3, TP53I13, TRL-AAG2-3, CTSZ, FAM167B, ZNF358, GUCY1A2, ZNF532, PHPT1, COL1A1,
RBMXP4, GPX8, FSTL1, HPSE2, NHLRC1, IRF1, CNPY4, TMEM171, H3-7, FAS, LURAP1L, ANXA5, SH3PXD2A, KCNS1, CBX3P7, CRTAP, OR7E13P, TMEM158, MFAP2, SPOCK1, ADAMTSL1, ARMC9, GPR17, FAM90A20, ZNF135,
CCDC140, MRPS36P1, CYP27A1, SLC9A9, SPATA18, MT1A, NTN1, XPNPEP2, EIF3EP2, APOBEC3G, S100A10, IL13RA2, HLA-B, ADGRL4, TSPAN11, RTL8B, OR1L8, SYNC, IL31RA, TREH, EML1, CYB5R2, GMPR, NDUFA11, PPIAP30,
SGCE, GPX4, CYP7B1, HMOX1, ITGB5, NAGS, POU2F2, PLEKHA4, INMT, RP9P, RPL12P21, P2RX6, CLEC2A, LCE1C, CMTM3, COMMD6, CPA3, SSC5D, RPS26P47, TRIP6, RNASEK, CFB, SIRPA, KLF4, TSPYL3,
CD109, COL6A2, CDK15, RASSF8, PRSS3, FOXN3P1, RENBP, NIBAN1, VGLL3, DRAM1, GSTO1, RAB42, MT1HL1, CLIP4, LCE2C, CD72, NBL1, DAAM2, DSEL, DYRK4, S1PR3, ADAMTS7P1, FRG2C, NGF, OR1J1,
PGLS, BTG4, XAF1, SNTB1, CALCA, CCDC149, MAN1C1, CRABP2, CEBPB, RGCC, TNXB, TEX29, ZEB1, MARCHF2, FGF10, SLFN5, AGGF1P10, ZFYVE21, FAM209B, LOXL2, FGF7, NOVA1, PLAUR, H2BW2, JAM3,
PTP4A2P2, CLDN22, LDLRAD2, MICAL2, COL5A2, PLOD1, RPL5P8, OST4, DOCK2, AHNAK2, GALNS, CD177, ATOX1, PHLDB1, TNFSF12-TNFSF13, RBMS1P1, SOCS1, ATP6V0CP3, PRELID3BP8, KIAA1614, POU5F1P5, RRAS2, FNDC1, TUBB6, CHIC2,
BRI3, MTND1P36, GPR173, FAM197Y7, MTMR11, SV2A, CHCHD2P11, MAF, UCHL1, POLE4, NUMBL, S100A16, RPS6KA2, TNFRSF12A, RSU1, TRIM21, OXCT2P1, CARS1, PDZRN3, EXT1, RAB33A, HSD11B1L, ZFP28, MAMSTR, NUDT11,
PABPC1P4, H1-9P, DSTYK, UXT, C1QTNF5, RPEP4, ACP5, CDR1, VDAC1P7, KLF6, INHCAP, HUNK, PAX3, OLFM2, FST, TRMT9B, IGFBP7, TRPA1, NLRP10, RCN3, GLRB, TREX1, HSPB1, MFRP, LY96,
PPM1M, ATE1OSP, FN1, PDLIM7, NRSN2, PPP1R36, FBLN7, MAP1A, CYP2A7, CTSA, TRIM26BP, ZNF32, CFHR1, HMGB3P7, MSANTD3, AKT3, PCDH18, BORCS7, DPYSL2, IRS2, ANTKMT, HCFC1R1, COL12A1, CFAP46, RSPO1,
REP15, ZIC4, CCDC92, SP9, AVP, OR2S1P, SPACA9, RUNX3, COL10A1, LAMA2, RPL29P19, KLRF2, ACOT2, RPL23AP1, HTR7P1, PLA2R1, ZFP3, KNOP1P4, MAMLD1, THBS4, FOSL1P1, AKIP1, SRSF9P1, SP100, KCTD16,
BNC2, RUSC2, HOXD4, RTL4, PCOTH, RHOJ, INPP1, MRPL54, PSG4, KCNK6, DDIT4L, MXRA5, SHC3, TMCO4, C10orf143, MYL12A, OR1H1P, ITFG2, CLEC12A, OR1J2, LTO1, DDIT3, AGTR1, AP2S1, PTN,
FOXF2, TNNI3K, OR7E102P, SCHIP1, CD151, MARCHF4, CMKLR1, BRF2, MKX, ITGA1, NTM, RRAD, TIMP2, CST6, MSRA, CELF2, GALNT5, MT1G, MRPS6, VAT1, PTPRN, ANGPTL4, IGFBP6, PSG10P, WBP1L,
RHOQ, DOCK10, UNC5B, CYBRD1, RAET1G, BCL7C, PPP1R3G, CBR3, KRTAP5-10, FBLN1, MAP6, MFGE8, PINK1, CFAP184, SNRPCP3, MOSPD3, KRT8P14, OMD, TBX15, RRAGC, ZNF385D, CDC50CP, TNFRSF6B, GBA1, ADAMTS7P4,
CIART, TOX2, SYCE1L, OR7E2P, FGFR1, KLF17, LY75, STAT6, MTCO3P1, POPDC3, TPPP3, RNF135, CTF1, BGN, UQCR11, PRSS51, MYOC, TOMM7, NFASC, ANTXR1, CTSB, LOXL1, ECM1, MTND5P16, ZBTB47,
PTGER1, SBSN, LIMA1, THBS2, CAPN5, MT1L, NMRK1, PLOD3, PTGS2, GOLGA8VP, HSPB2, PSG3, SYNE3, RARRES2P1, SERPINB2, ARL4D, CAPG, MMP1, DLGAP4, SLC49A3, MFAP1P1, LARP4P, HNRNPA1P21, ZNF395, ELOB,
BMS1P15, PTGIR, RGS3, ZNF219, PLIN2, TMEM120A, RPS10P2, NF2, H2BP2, LDB2, MATN2, DPYSL3, HMGB1P3, HAS2, BCL3, DNAJB5, MCOLN1, NDN, CDH11, TMEM35B, IQSEC2, LRP10, MYOCD, PLTP, MTND5P12,
COA8, TAX1BP3, ATP10A, PRTFDC1, PARP10, SEPTIN11, TCN2, CDH20, PTGES, ASS1, CYS1, UBE2F, HMGB3P17, TMEM219, CDK2AP1, LHX8, PODN, FAT4, BLID, DDAH1, EHD2, PI16, BPIFB4, GP1BB, POU5F1P6,
NTAN1, WDR13, IRF9, NT5E, POSTN, APOL1, TENT5A, RUNX1, CPT1C, RPL23AP97, TRANK1, SLC2A10, OR7E126P, RPS15AP25, LOX, IGFBP5, COMP, RAB4B, ROBO2, GLIPR1, SQSTM1, GSTM1, CSN1S1, C12orf57, NRN1,
ERP29P1, OXTR, HSP90AB4P, CTSF, COL3A1, FAP, REXO2, RIPOR1, WDR45, MME, GLI3, COLEC12, ITGA5, PGM5P4, OR2A20P, NYNRIN, PCDHGB9P, ETV7, CXXC5, MMP19, KCNJ2, PLCL2, PCDHGA2, RGN, PTX3,
OR1Q1, TENM2, MFAP4, STING1, SEMA7A, DIRAS1, TMEM26, TMSB4XP4, RNF115, LEP, PDCL3P6, HDX, AHRR, INKA1, AK5, ARMCX2, FMO3, ULK2, ARHGAP20, FABP7P1, SH3RF3, WNT2, IL34, F2RL2, FAM90A26,
CMKLR2, CLVS1, PPP1R3C, MAP1B, ADAMTS5, ISCU, TNC, WASHC3, TUBA1A, NDUFA9P1, CCT4P2, RIN1, NKAIN1P1, CHAC1, COL6A6, TVP23CP1, ZMYND12, RPL36AP6, AK1, SST, PRRT3, CCDC184, BDNF, MT1E, COL6A1,
IGFBP3, PMF1-BGLAP, CCDC85B, ELOBP2, IFITM10, HMCN1, HNRNPA1P5, SH3BGRL3, KRT8P18, SLC16A11, GLIS2, S100A11, ETS1, IL12A, CRISPLD2, SMARCE1P5, CALD1, THY1, SELPLG, RIN3, NPFF, INAFM1, SLC66A1LP, BDKRB2, ADA,
GRIA1, RTP4, WFDC8, HAUS4P1, CHRNE, ZNF444P1, PAPPA2, ORAI3, NNMT, PFDN5, GRIK2, CSMD2, ADH5, NDNF, LAPTM4A, RELB, DIRC3, GBP1, ZKSCAN7, IFI44, KIT, LATS2, ZNF414, HMGB4, KCNJ12,
MAGED1, DAB2, MGLL, SDHDP6, LMCD1, MXRA5Y, TNFRSF14, PLPP3, ID2, MVP, NUDT1, EFEMP2, MSC, RNF112, IFNE, IFI35, ITGA11, OSCAR, TNIP3, ADAMTS7, UST, IL20RB, MYLK, CSRP2, TAMALIN,
SELENOW, RGS10, PRDX5, TPRX1, WIPI1, PENK, LENG9, LRRC15, COMMD1, SMPD1, IFT22, EVC, KCND2, GAL3ST4, FADS3, DNM1, NINJ2, SAMD9L, KCNA3, JAM2, PMP22, IRAK3, PEBP4, IGSF23, AQP7,
SPARC, KRT34, FAM50B, PRUNE2, IFT38, FRMD6, RNLS, RNASE4, TOMM20P3, BEST1, TREML3P, MRC2, MAPK7, CITED2, CXCL12, GNPTG, SFXN3, RTL1, SYDE1, TPBG, EEF1DP7, TP53I11, MOV10L1, QPCT, FBLN2,
PCOLCE, CCL8, MRPS24, ATOSB, OSR1, COPE, MYL9, TCEAL6, GRAMD2B, ARHGEF33, CES4A, MSRB2, HIPK4, ZFHX4, LPAR1, RFTN2, RPL21P44, CCL26, UPF3AP2, MT1M, PRICKLE2, SLIT3, ALDH3B1, ZSWIM7, SCARA3,
CXCL1, LMF1, CLIP2, RAPGEF3, TMEM233, TMEM98, SHISAL1, IFI44L, DENND10, UBXN6, DCTD, CIMAP1B, CD27, EDA2R, SLC7A4, GTF2IRD1P1, PLCD1, CREB3L1, PTPN14, APCDD1, AVEN, GADD45GIP1, GRM5, RPL17P20, DHRSX,
EMP1, SMTN, SERPINB7, HCK, RPS4XP18, FOXL1, ENPP7P4, CEACAMP10, PRKG1, PLPP4, TUSC1, SGCG, ARMCX4, NOG, DOK5, CYB5R3, HEPH, STS, TLR4, DYNLT5, YIPF2, SETP12, MYL6B, GTF2H5, CCL7,
PLD4, CEMP1, GAS1, GIMAP2, PXDC1, VTI1BP1, SLC2A6, PACRG, VEPH1, TNFRSF11B, TRAPPC1, MMP10, TFAP2C, TBCB, SMIM43, SLC38A7, ZNF575, ZNF503, RAP1BP1, TWIST1, PDE1C, DCN, HSPB7, ZNF354C, MUC12,
ENO1P2, BCAS2P1, PHF11, GDF10, TIMM8AP1, CAMK2N1, TSHZ2, NPAS3, GNA14, ATF4P2, NFATC4, COX7A1, MAP3K7CL, KIRREL1, ENPP7P12, CHRM2, ADPRH, GDNF, STARD5, PDE7B, LHFPL6, EIF3F, PDLIM2, DKK2, DCTN3,
MYO1C, TRAM1L1, OLFM1, KCND3, SGSH, RPS26, HOMER3, SERF2, MZT2B, S100A11P2, CST3, BLOC1S1, TWIST2, TRIL, LY6G5C, HTR1DP1, CRYAB, FBN1, TMBIM4, DENND2B, PYCARD, MMP8, SLC7A14, ARMCX1, COX5BP1,
SSPN, LRRFIP2, PLPPR2, TMSB10, FUZ, PLPP7, PCSK7, OSR2, TMEM200B, PGA5, WNT5B, HLA-E, LRRC2, KDSR, BMERB1, SEMA3A, GFPT2, UPF3AP3, DNAJC15, FKBP11, S100A4, ILK, CLUHP10, RGS11, LIMS2,
STAT1, RHOC, CDC42EP3, VIT, MESTP1, TICAM2, HFE, FAM20A, TTC39DP, STX8P1, TBC1D10A, CHRDL1, CDKN1A, EMX2, C1RL, KLF14, VPS28, CABP7, KRABD1, DENND2A, TRIM42, LYPD6B, CCDC80, PKIG, FBLN5,
WDR83OS, PRXL2C, PAPSS2, ME3, GMPSP1, MT1JP, ALPK2, ZCCHC24, HSPB3, CFD, MTCO2P16, PLCB4, GDF5, PRR13P1, TMEM50A, MAB21L1, SGCD, PSG9, TCF7L1, SLC22A4, THNSL2, PDLIM4, HTRA1, DPP4, FAM110B,
S100A13, STARD13, RXFP1, CCNHP1, CNIH3, CHN1, ABLIM3, AS3MT, SPOCD1, RSAD2, OLFML2B, RAB32, RBMX2P3, ADH5P3, COL8A1, DTX3, SPATC1L, FBXL9P, DAPK2, ADAMTS2, GLIS3, TULP3, RFTN1, PCDHGC4, ZDHHC1,
IHO1, EGFL6, DPT, PSMD4P1, P3H1, NPR2, MRPL53, GBE1, AIFM2, ZNF454, ACOT4, SNAPC2, NMBR, FILIP1L, FOSL1, PDE1A, PEX11G, PPDPF, RPL23AP80, GLYATL2, RHOD, PSMD9, LMO7DN, SPDYE4, IAH1,
ZYX, KIAA1755, ANPEP, ARID5B, OR7E125P, RPSAP70, GSTM5, LUM, CNTNAP1, OR10Y1P, APOD, IFIT1, HSPE1P4, ANKFN1, HLA-DPB1, DCHS1, SLC17A5, ISG15, PSMB10, GHR, ACTA2, WTIP, NATD1, NAALADL1, KCNK2,
SGCB, MT3, RIPK3, CLDN23, NPM1P13, MTATP6P15, PRKD1, SYNE1, ARL4C, NPC2, A4GALT, FLNC, C1QTNF1, PINLYP, MYO7B, FGF5, RND3, KLF2, KIAA0930, ADM, ZNF880, FZD1, CORO2B, KDELR3, FHL2,
GPAA1P1, TP53I3, UBL4B, CYGB, MAFB, BICC1, COL4A1, ZNF662, HLA-F, EBF1, ARHGAP23, SLC16A3, FIS1, LAMP1, GYPC, SMDT1, DENND2D, RNF150, RTL5, LOXL3, RPL32P34, TMEM132B, SLIT2, S100A6, SORBS3,
NLRC5, MMP11, P4HA3, BATF3, DPRXP4, AKR1E2, DDX55P1, ALX4, FZD7, COL4A2, CXCL6, TMEM176A, KRT33B, ST8SIA2, DIO2, APLP2, IL11RA, HGF, COL11A1, CD99, LRRC66, GABBR2, IKBIP, MAP1LC3C, VSIG8,
ZNF502, HHIPL1, KHDRBS3, RSU1P3, MMAA, LMO4, FBXO32, TPM4, ZNF287, TRPV4, CFL2, TSPYL5, GLIPR2, SLC16A7, SNRPGP2, CCDC71L, PARP9, SERPINH1, GARIN1A, PTGFR, LGALS1, PEA15, KANK2, GFRA1, RGS7,
ZBTB7A, HLX, CTHRC1, VSTM4, KRTAP2-2, GAPDHP40, CSDC2, AMPH, CRIPTOP6, TENM4, HMGB1P31, THBS3, DCLK2, SQOR, OR1N2, GBP3, BAALC, CH25H, SLC67A1, SEPTIN10P1, FCN3, CLEC11A, NIPAL3, CSF1, UBE2D3P3,
TLN2, MMP3, HPS1, MMP27, SPATA20P1, LARP6, STON1, RAB13, KLF7, C1S, SUMF1, KIAA1549L, BMPER, FDX2, CSF2, STC1, IRX3, TMEM204, HTR2A, IFI16, LCNL1, SDC2, RBMS3, RFLNB, PRR16,
TMTC1, TSPAN18, OR2A1, RPL36AP29, MTCO3P15, NECAP2, WBP2NL, PRPH2, PRKG2, TRIM38, KRT14, RPS12P5, OXCT2, PCDHGA12, LRRC43, THAP3, BIN1, CCDC74A, EFEMP1, F8A1, PCDHGA10, SWAP70, VCAN, ATG10, KCNJ8,
MXRA8, PARD3B, NKAPL, SERP2, UHRF2P1, SPSB1, RASSF1, GPNMB, TMEM134, PBX4, RPS15AP16, PRR5, KRTAP1-5, SRPX, SEC16B, PHKG1, TBX18, SPON1, HSFY2, KLHDC1, FMN1, GNG2, MMP17, P4HTM, MYO1D,
CCDC89, CCDC107, ABI3BP, VEGFC, NAGLU, INSYN2A, ELANE, GCNT1, CICP2, CDC42EP5, KIF7, ATF4P1, LY6K, RGMB, ZSCAN18, C1QTNF2, PLEKHO1, COL8A2, TSPAN5, MAN2B2, GADD45B, IL1R1, HSD17B14, KRTAP2-3, TNS1,
ELN, SERPINB8, OLFML3, SLC15A3, ZNF524, RPL3P4, PLAAT4, FEZ1, PALM2AKAP2, TGFB1I1, B3GNT8, SETP6, FUCA1P1, ROBO3, APBA1, GPR161, NRXN2, COPS9, ADIRF, PHETA2, WNT5A, CTSK, ACE, AKNAD1, SNX29,
EMILIN2, PRELP, EPB41L3, CLTA, DDR2, BEND5, MOCS1, BAD, LOC102723475, HSD11B1, NID1, IFT43, PPP1R18, MSRB3, ADH1A, CYYR1, COL13A1, RARRES2, PXK, GSDMD, CD14, LTC4S, DIRC1, ST3GAL4, ANK2,
TTLL1, FHL3, RPEP6, METRNL, RGS4, CXCL5, NUDT18, PDK2, ARHGEF40, JPH2, MGARP, NUDT17, ZPR1P1, KLHL38, MN1, MMP14, RFLNA, HABP4, GAS6, SLC45A1, GPR68, HSPB6, TICAM1, PGF, GLT8D2,
FKBP7, PIK3IP1, CD59, VSTM2L, RPL23AP32, PHYHD1, PAX1, RPL21P23, CAPZB, MTLN, JAZF1, MPV17, ADAMTS10, IGFBP2, FMN2, CHST12, IDNK, FCGRT, NFIX, TAP1, GUSBP6, S1PR2, A1BG, PAMR1, CIDEB,
HYI, CAVIN3, ALKBH7, CEACAMP11, KIRREL3, OR1B1, FCF1P7, RRAGA, ZNF415, PEAK1, SSTR1, NOX4, FTH1, KRT7, CD81, FBXW4, NMT2, PLEKHF1, HACD1, HEBP1, ADRA1D, SAMD14, NENF, ANKRD13A, NDUFAF4P3,
SERPINE2, NKX6-2, RPS23P6, PSG6, SLC46A3, GPR150, PTGDR, WTAPP1, TPM1, ADGRD1, CEACAM19, PDGFRA, DEFB109B, ZHX3, LRP1, OR10A6, COL5A1, FXYD1, RFNG, OPTN, CYP21A2, KRT26, PML, PODNL1, CD68,
GPER1, APCDD1L, FGF1, CLIC6, MATN4, IFITM2, SLC27A1, RHOG, TRPV2, AK8, LYRM9, VDR, PITX2, OSTCP6, S100A5, IGSF10, ANKRD35, TIPE3, FUNDC2P4, STC2, WNT16, RPL13P12, PHLDA2, ADAMTS7P3, FCMR,
STX8, SH3PXD2B, RPSAP52, NAV3, GAS7, CLEC3B, GRP, HMGCL, GRM1, ADAM33, GREM1, VASN, AEBP1, CABYR, MSTN, MMP2, ADAMTS1, OSBPL5, ACTL10, CCK, EVC2, POU6F1, P2RX4, METTL24, OCEL1,
ITGA7, P3H3, MICOS10, CACNA1A, PRKN, STAMBPL1, MGAT1, PCDHGB5, RPLP1P13, CCDC85A, CKAP4, POLR2L, FZD2, ZSWIM2, CYB5D2, FSCN1, PPIB, GLTP, IGSF22, DGCR6L, SGK1, NAP1L3, GSN, DHX58, NFIC,
PFN1P11, CCIN, DUSP14, PPIEL, RSPO3, B3GALT4, PRAF2, GSPT2, IL7R, TNFRSF1A, HAS1, DRAP1, ORAI2, BSCL2, TCEAL7, TMEM234, RHBDF1, RPL23AP49, CCN3, SLC16A4, MAMDC2, RPS26P56, CEND1, PCBP4, UCN2,
TNFAIP6, AP1M1, ITGA4, PRDM6, TMIGD3, OLFML1, MRPL23, FIBIN, CCM2, ATP6V0E1, HERC6, SLC35E4, SLC28A3, ZNF300P1, SLC16A2, BRINP1, CCL2, MT1H, PKD2, DNAH10, PDGFRB, STARD6, PLIN3, RPS26P55, CIMAP3,
WFDC3, RABAC1, MOB3A, GOLGA2P2Y, UBE2L6, PSMB9, TRBV5-8, P2RX7, BTG1, PRRX1, PLA2G15, CADM3, IMP3P2, PPP1R15A, HAPLN1, HECW1, POLD4, SEMA5A, RPSAP23, ABTB1, KCNA4, FBLIM1, ACAN, BEND6, STEAP2,
THAP8, CTSO, APOL3, TSPAN10, FAM114A1, MASP1, AIMP1P1, ANAPC11, ANKRD65, PDGFC, TMEM176B, PPIC, KERA, FLI1, PTK7, MAGED4, MTCYBP18, MTRNR2L3, SVEP1, SP110, SLAMF8, TXNDC15, CDH13, TRAPPC5, PTPRM,
IFFO1, CAMK2A, HDAC9, BAX, CRIP1, DPYD, SRD5A2, PHLDA3, OXT, LAMB2, DHRS4, RAB3B, SCAND1, ACVRL1, ANXA6, BHMT2, TMEM132D, ARMCX7P, PBX3, SUGCT, GTF2A1L, MEOX2, JUND, GCK, IL21,
C1QTNF4, SERAC1, POMC, HACD4, PDGFD, EVA1B, TSPAN4, RBMS2, TGFBI, PLPP1, TMEM200A, MAGOH3P, SAT2, POPDC1, LRRC27, ACOT1, RPL23AP82, STAT2, LAYN, CERCAM, MAGED4B, CXCR5, MEIS3, TNS2, ANGPTL2,
ZNF90, EIF4EBP3, TAPBPL, ARHGAP31, MICF, PSG5, EBF3, PARP3, GARIN1B, DIP2C, DEFB109D, SFRP2, PNMA8B, ACOX2, GRK5, CUEDC1, EPSTI1, ZNF98, ANTXR2, TCEAL3, RPL17P22, IRAG1, TIMP1, OPCML, SH2D4A,
SLC1A7, TCEAL2, GTF2IRD2B, IL15, ANGPTL1, PDPN, SHOX2, NPIPA3, DHRS4L2, XYLT1, ATP8B4, CDH6, SNX18, HS3ST3A1, SNAI1, ACTRT3, GOLGA6L17P, LMOD1, ARSI, LMO7, IL15RA, EFS, HIC1, TRIM22, SCARF2,
NR4A3, OSCP1, TMEM196, QSOX1, BST1, FBXL7, CHST14, RPS23P8, PLBD2, NEGR1, SLC17A9, LAMA4, ZNF587P1, VAMP5, CALHM2, SULF1, RSPO4, MTND2P26, SIGLEC1, LYARP1, APBB1, IER5L, GSC, PXDN, KCNIP3,
ALDH1L2, ZNF521, RBPMS, SERPING1, SASH1, IL6, SNX21, PRL, ATP5MC2P1, TGFBR3L, H2AJ, TRPC4, TK2, FCRLA, HOXD8, SLC22A17, GNAI2, EPYC, EVI2A
